argininosuccinate lyase activity
Homo sapiens, Gene Ontology annotations

Catalysis of the reaction: N-(L-arginino)succinate = fumarate + L-arginine.

Identifier: GO:0004056
Parent terms: is a amidine-lyase activity
Aspect: molecular function
Evidence codes: EXP inferred from experiment; IBA biological aspect of ancestor; IDA direct assay; IEA electronic annotation; TAS traceable author statement

Genes annotated directly (1):
- ASL (argininosuccinate lyase): enables, IDA PMID:11747432; IDA PMID:11747433; EXP PMID:2263616; TAS PMID:282632; 3 more
